Transcription factor: POU3F2 (POU class 3 homeobox 2)
Species: Homo sapiens
Database: ChEA3, GTEx co-expression library
Content: the 300 genes whose expression follows the factor's most closely across GTEx samples

Co-expressed genes (300):
GPR37L1, KCNJ10, GPM6B, TTYH1, NPAS3, PSD2, CTNND2, HEPACAM, BAALC, ARHGEF26-AS1, SOX2, GAREM2, NLGN3, BCAN, MIR9-2HG, SCD5, SLITRK2, OBI1-AS1, MIR9-1HG, GDF1, POU3F3, GPRC5B, GABRG1, CDH20, MT3,
GRM3, PCDH9, CSPG5, OMG, MLC1, METRN, FAM171B, PTPRZ1, SLC6A1, MEGF10, FAM181B, MMD2, PPP2R2B, PLEKHB1, PHACTR3, C18orf32, ACBD7, CADM2, DCLK2, PHYHIPL, PEA15, RFTN2, LIX1, AQP4, ADCYAP1R1,
ARNT2, ENHO, FMN2, NR2E1, SFXN5, MTSS2, NTRK2, NDRG2, GABRA2, FAM168A, LSAMP, TSC22D4, FAM171A1, SYT11, DIPK1C, C12orf76, PPP2R2C, GRID1, FBXO2, CLIP2, SOX8, IL17D, ITPK1, OLIG2, QKI,
SLC25A18, AIFM3, GNAO1, PANTR1, OLIG1, PHLPP1, FAM107A, ENOPH1, NDP, FEZ1, HHIPL1, ETNPPL, LINC01114, MED29, PAAF1, WASF3, NTSR2, NCAM2, MAGI2, ADORA1, LHFPL3, WDFY3-AS2, USP46, KLHL32, NKAIN4,
AMER2, PCYT1B, CTNNA2, LINC02123, TMEFF1, FGF1, PMP2, NCAN, GPC5, KCNIP1, CRB2, STOX1, MTURN, LRRC4B, YWHAE, DDAH1, ATP1A2, CRB1, NORAD, GET1, KIAA0930, SLC1A2, CADM4, IGIP, TNR,
ASPHD1, B3GAT1, SLC1A3, PLPPR1, KBTBD11, SEPTIN7, MRO, HCN2, TSR2, TUBB2B, TAFA5, ASIC1, NIM1K, BDNF-AS, GDF11, APC2, PAQR8, TMOD2, TMEM229A, GPR85, ANKS1B, SHISA7, DTNA, ASPNAT, ADGRB1,
NRG3, SMIM45, GLUD1, RAB11FIP4, CACNG7, AHCYL1, DSCAM, SLC35F1, SNN, CABLES1, DPYSL2, CPE, CHST10, NWD1, PTPRA, LGI1, CDIP1, ASTN1, PON2, FAM120C, PALM, MDGA2, RAP2A, JAKMIP2, ATP1B2,
RANBP3L, SMOX, GMFB, HIPK2, AMZ1, ALDH7A1, LYPD1, ADCY8, TMEM132A, OSTM1-AS1, RGS20, SPOCK3, TRIM2, LRRC4C, KIF1A, CORO2B, GRIK4, RAB40B, ELFN2, VSTM2B, NR4A2, TSPAN7, DLL3, NACC2, VXN,
HDHD2, MAPK10, LGI3, ASB3, ABI2, AGAP1, APLP1, LINC01102, LANCL2, SCG3, SLC18B1, TBCB, NKAIN3, CST3, OLFM2, HDAC11, PPP2CB, CASKIN1, FAM219A, ACSBG1, OPHN1, TPPP, HAGHL, ELOVL2, SLC39A12,
FAIM2, DBX2, FOXG1, THRA, LHX2, LOH12CR2, LINC00641, RLBP1, ENKUR, ALDH5A1, GPR143, CACNG4, RASL10A, LMF1, SLC24A2, POLR3H, SALL3, STON2, FRMD5, SRI, ALDOC, VAC14-AS1, DLG2, SERINC1, RAP1GDS1,
HMX1, SORCS2, LRRC3B, NCAM1, TMEM132B, PRTFDC1, FXYD7, SEC14L5, SLC48A1, NUDT3, SERP2, ITM2C, ACBD5, LLGL1, ARL3, PEX5L, CHST1, ROM1, CDK2AP1, BRINP2, LINC01998, FMNL2, QDPR, KIF6, GABBR1,
SLCO1A2, TMEM151A, GOLGA7, FAM169A, B4GALNT4, BEX4, BCAS1, ATP6V0E2, DNAL1, CSMD3, ARL6IP1, NIPA1, APBA1, HDDC2, CNP, ABAT, SEPTIN4, LINC01122, EPB41L1, LRP1B, BRINP1, PCDHGC3, WSB2, ATAT1, SHTN1
